Organism: Homo sapiens
Source: Harmonizome dataset Pathway Commons Protein-Protein Interactions
Set type: interacting protein
Association: protein-protein associations from low-throughput or high-throughput protein-protein interaction data
Measurement: association by data aggregation

Genes (1174):
VASP, PSMA4, PRDX6, MRPL43, RAB1A, SRSF1, PABPC4, PDCD2L, IGF2BP2, PPP1R7, EDC4, TAF1, PLEKHH1, DYNC1H1, PDS5B, VPS35, GNAI3, RANBP17, NUDC, PRMT1, RBBP8, VPS28, PDHA1, BAZ1B, SSBP2,
MAX, MOSPD2, CCT3, EIF4H, RPS7, VAV2, RPL4, PLEKHG3, NCAPG, PFN1, KDM3B, TSC22D4, ATP6V1D, SCAMP1, NCOA3, PKIB, FLOT1, ACAP2, STON2, SLIRP, YARS1, GNPAT, PPP1R9B, CCNE1, COPA,
LSM3, YWHAE, CDK12, RSU1, GART, CSNK1A1, MYC, DST, CSNK2A1, EEF1B2, CALR, DDX42, RASL11A, VAPA, XPO4, POLR2G, FNBP1L, PTPN1, ACSM3, UBC, HNRNPAB, PPP5C, SNRPD1, ECSIT, ALYREF,
CCNK, ATP6V1G1, UBAP2L, MRPS31, TRIM28, ZCCHC10, NUP214, PIK3C2B, SCARB2, RHOT1, DDX24, DAXX, HNRNPK, GOSR1, ARHGAP35, SLX1B, DNAJC9, STX4, ARL6IP1, PDCD6IP, VCP, GGA2, CNOT1, ACTR3, ANXA7,
MAPK3, FUBP1, ANXA4, CADPS2, DDX1, ESD, FGD4, AKR7A2, NAPG, DHX16, PCBP2, FTSJ1, STIP1, FOXO4, RPS19, RBM4, RPS2, BCAP31, NSF, SMARCA4, EHD4, RPS11, ANP32B, RAP1GDS1, H2BC13,
FBXW7, PPP1CB, RAI1, CASK, BCL6, CENPB, STARD10, HSPA9, TJP2, STEAP3, IQGAP1, CENPV, FBL, YWHAH, STX18, FKBP4, SRRM2, RPS9, MAP3K11, KIF4A, ETF1, UBR4, CCDC90B, GAA, QARS,
SCFD1, G3BP2, ERGIC1, RAB5A, DCTN2, HOXB9, CYCS, VPS4B, XRCC6, PDCD6, SMAD2, PRMT5, RPL7, ATP6V0C, LARP1, RAB6A, UBL5, SHB, KIFC1, COPB2, AATF, OSBPL10, HBG1, INPPL1, HNRNPC,
PRKCD, SDCBP, DDB1, ATP6V1C2, MAPKAPK3, PLEKHA5, CHMP1A, WASF2, NUP188, FLNB, ZNF282, APBB1, SNRPD2, STAT5B, SUPT5H, RPL15, NAA15, WBP4, HNRNPL, AP2S1, KIF2A, SHKBP1, CBX3, YTHDF2, FERMT3,
TPR, CRKL, STX3, EPB41, CCT5, FUS, GALK1, RAP2B, YBX1, CAPRIN1, ARPC3, CDC27, PPM1A, PFKP, GP1BB, ATP6V1B2, CDK9, MVP, ADAM10, IQGAP2, PYCR1, BLOC1S5, COPG1, HNRNPD, BET1,
RAP1B, ETV6, MRPL58, ATP6V1H, MAP4, EXOC1, SEC23A, RHOT2, MAPRE1, MICU1, PITPNA, SNRNP200, TP53, DDX6, ZWILCH, TYMS, LRPPRC, KRT8, KLC2, EIF3G, NSMCE3, CWC15, TRAP1, SCP2, TUBB,
RPL31, CDKN1B, ITCH, CHEK1, SEL1L, VAMP3, ALDOA, TOM1, RPL38, CHAMP1, ANXA6, KIDINS220, EEF2, CHD4, RAVER1, PAK2, COG4, RPS6KA5, SNX4, MRPL9, EXOC3, RCC1, RPL10A, MAPK7, MYH9,
TIAL1, MYL6, PHF5A, GPAA1, HSPA1B, SEPTIN7, ZFPL1, SNPH, SEC22B, GPHN, LARP7, RPLP0, CDC42, RFC4, S100A7, PTOV1, DYNC1I1, STX16, GSTP1, VAMP7, PLK1, DRG1, AARS1, PARP1, TXLNA,
HSPB1, SYNCRIP, EPB41L2, ACP1, PLEKHA7, EIF3C, PRKAR2A, CCNB1, LRRC59, XPO1, FASN, TM9SF1, C11orf58, CPSF7, RPL22, CLTA, BCAP29, GTF2B, SDHB, GOPC, LMO7, MTHFD1, NRDC, ACAT1, GOLGA7,
KLHL20, RAB4A, VAC14, TOMM34, RPL13, RPL21, RAB11B, RARA, HNRNPU, IRF3, PRKACA, UHRF1, EXOC2, CCND1, PPP2R1A, NTPCR, CAPN1, VPS33A, SNCA, TK1, STAMBPL1, LEPR, PRPF40A, MTOR, JUN,
TBC1D15, AK2, RIMS1, COL11A2, ISG15, GFM1, RMND1, BLVRB, CEP164, TAP2, TLE3, DGKQ, STIL, VPS25, SMC3, ANKHD1, NUP93, SP140, SRSF9, PRKAB1, VPS37B, ACO2, ATP6V1E1, MAP2K4, UBB,
SART3, UNC93B1, TARS1, TRIM24, MRPS21, RPS3A, SLC2A1, PPIL1, FLNA, SNX12, RPS24, VPS4A, HEATR1, RAB18, MCM7, DEAF1, RPL13A, IQGAP3, GDI2, RPL7A, HGS, CTSD, CASP6, EPB41L3, TRMT2A,
FOXC2, KHSRP, RHOA, CKAP5, RAB21, BIN1, RPS3, PTPN23, ACOT11, IGHG1, UPF1, RAB23, STOM, PTP4A1, AURKA, HK2, RAN, ATAD3A, PLEC, SCAMP2, EIF3D, HIP1, PSMC6, SNRPF, COPZ1,
SLC30A9, NACA, AGK, RAPGEF4, SGK3, TUFM, RPL18, ARL8A, PRDX2, EBNA1BP2, ZYX, SEPTIN9, TRAPPC3, DNAJC7, RAB43, CSAD, VPS36, GANAB, CNPY3, RAP1A, ALKBH2, LRIF1, PABPC1, RPS15A, PPP2CA,
CSNK2A2, VPS33B, MAPK8IP3, MCM5, TP53BP2, VPS29, STARD5, SNX14, HSPD1, CPNE1, RAB19, NDUFS1, CCT8, EIF3I, MDN1, EIF2B1, HADHA, SND1, PSMD11, SMAD4, ANXA5, FSCN1, PHB1, VDAC1, TJP1,
PPM1G, KRT19, ARL1, ASPSCR1, CFL1, CHP1, RPL3, DNM2, KRT6A, TEC, HBA2, NUP50, RPL19, ARCN1, GBF1, AHNAK, KLC1, TLN2, SEPTIN11, RPL32, PCBP1, IGF2R, SF1, RAB17, CDC25C,
PSMD13, KMT2B, FRMPD3, STXBP2, ATP6V1A, BYSL, DOCK6, PSEN1, SRSF6, RTN3, RPSA, HBG2, SRI, EFTUD2, BOLA2, COG3, MEMO1, RSF1, AP2M1, RUVBL2, SRP14, LAMP1, SKP1, EPS8L3, HNRNPR,
PKM, EIF3L, RPL10, SLC5A3, PLIN3, KPNA2, HNRNPA0, RAB10, TP63, SAR1B, ELAVL1, NEK6, H1-10, HOOK1, RAB9A, ACTN4, RBM14, NOP56, SFN, GOLPH3, ANXA2, LGR5, SRSF11, LMNB1, RPL12,
ANKRD17, RARS1, PSMB2, GIGYF2, TNPO1, SNAP23, SEC61B, RAB2A, ZFYVE1, HTT, CDK11A, DCTN3, SDE2, BRAF, ALDH18A1, UBE2A, PES1, CDK2, ERGIC3, TFAM, SEPTIN8, CBL, IARS1, STX5, RNPS1,
PML, WWOX, ARF5, COASY, PUM1, DIDO1, SNRNP70, PTBP1, MTFR1, E2F1, RPL5, NRBP1, HLA-C, SMC2, DNMBP, CHD3, TXLNG, RPA1, NDUFA2, CDK5, LARS1, GMPS, CTTN, DAZAP1, CHMP2A,
SCFD2, BLOC1S6, HCFC1, RANBP1, RAB14, GPRC5A, PRKDC, SSRP1, MRTO4, YWHAG, CPNE3, RNH1, RAB3GAP1, RABL3, MRPL44, TCP1, PRRC1, TRRAP, ILF2, HSPE1, RAC1, TCOF1, PSMB1, U2AF2, IST1,
SEPTIN14, RACK1, DNMT1, EIF4G1, EHD1, KRT16, RACGAP1, SEC61A1, RPS6, PNP, XRCC5, RAB13, SYK, CTNND1, APOE, VPS51, EPS15, NRAS, LRRC1, ARF1, YWHAB, TUT1, HMGA1, LMNA, ANXA3,
CHMP4B, MIF, REPS1, XPOT, PLS1, RPS5, ARAP1, RPS20, PSMD9, TTC9C, PRAF2, CAB39, DDX17, SEC24C, ATG5, NUCLEOLIN, RPS14, GPN3, RAB8A, ADRM1, CTNNB1, TMED10, DDX5, EPS8L2, WEE1,
TMPO, MACF1, CLTC, LRP10, LONP1, PMVK, ACTC1, ANKRD11, TCERG1, GLRX3, RALB, SNX1, KIF5B, PIM1, DGKK, PCM1, COPB1, WASL, SMC4, VCAM1, EPHA2, AP3D1, NONO, TNIP1, ARHGEF10L,
AP2A1, HIP1R, SEPTIN10, RAB5C, CAPNS1, FASLG, RPS4X, STAM, PI4KA, PRRC2C, NFKBIA, AIMP2, RPL26, AASDHPPT, SAR1A, STXBP3, ANXA11, UCK2, NCOR2, PSMA1, RIF1, CTSH, CDC5L, SMURF1, PPIA,
STAT3, PSMD3, KIF2C, GNB1, MCM2, DDX39B, RAB7A, SMCHD1, CLIC1, MRPS16, DARS1, NOTCH1, LIN7C, PPID, HNRNPH3, KRT9, TOP2A, LDHA, MDFI, CAPZA1, IRAK1, RABEP1, COMMD3, RUNX2, FARSB,
BCL2, EIF2B4, CD2AP, XPO7, UTP18, PAFAH1B3, CSE1L, PTK2, SYNJ2BP, VDAC2, APP, EIF3A, AIDA, CHMP5, FLNC, G3BP1, HNRNPH1, BAZ1A, HSP90AA1, USE1, RAC2, RPS28, EIF2B2, KIF5A, RPS26,
LRCH4, TOP1, SF3B3, ABCE1, EXOC8, DEPDC7, GNAS, ERLIN1, AKT1S1, COPE, UCHL3, UBE2O, ANXA9, GLYR1, CHCHD3, CACYBP, EIF2B5, DYNC1LI2, CNN2, PTGES3, EEF1D, CHMP1B, H1-4, STX12, CPNE6,
MOCS1, UNC119, CAD, TFG, PICALM, FTO, ABR, PLEK2, SPECC1L, SNX13, PRPF3, DMWD, MYO7B, RELA, PFKL, PPP2R2C, RPS6KB1, EIF1B, RBPMS, SSBP4, MARK2, SREK1, SACM1L, SCAMP3, DHX30,
RPL18A, HBE1, NFATC2, RAB33B, DAB2, MACROH2A1, ZW10, DDAH2, VARS1, RPL35, TRAF2, PPP2R5A, ERBB2, SNCAIP, VAPB, GNB1L, RPL23A, MARS1, GSTK1, SNF8, SART1, MYBBP1A, NQO1, SFPQ, MEPCE,
MCL1, PPP4R3A, APLP1, STOML2, ILKAP, SDHA, GYS1, HNRNPA1, SEC31A, YWHAQ, POLR2A, GRIPAP1, RABAC1, RBMX, IPO5, CRELD2, ADAMTSL4, MRPS23, ATG7, GFM2, RRAS2, OSBP, RPS27, LYPLA1, ATP5F1B,
VPS16, USP8, STX17, CDC42BPB, EPS15L1, GPATCH4, RAF1, RPL17, EPRS1, PRKAG1, GNA11, SFT2D3, GCN1, EPS8, CDIPT, ATP5F1C, RPL6, SRM, WASHC2A, DOCK5, PRDX1, TPX2, NAA38, PIK3R1, CDK11B,
DECR1, GRB2, PFDN2, S100A8, CCT7, HNRNPA3, DDX21, HNRNPDL, MACROD1, AKAP11, MAD2L1, STMN1, NEDD4, CDK10, RPL11, BCLAF1, RPS18, ARL2, TTLL12, CCDC50, MED1, SMC1A, MYOF, MTREX, SIGMAR1,
HNRNPA2B1, TAGLN2, PDCD4, IMMT, MAPK8, LGALS1, CSNK2B, EP300, SCRIB, CNBP, RBX1, VTI1A, TARDBP, MAPK1, MAPT, VPS26A, GNAI1, DUSP3, PDS5A, PDCD10, RAD54L2, PPT1, PGAM5, PPP1CA, ULK3,
DDX3X, SOCS3, PIK3R2, THRAP3, UBR5, VHL, UBQLN4, LYPLA2, PLA2G4A, ATP5ME, SMARCA5, HP1BP3, GSK3B, SMAD3, TXN, ZWINT, USP9X, GNAI2, MYO18A, MRPS11, SLX4, NAPA, PPP2R2D, VCL, PHB2,
ELMO3, KLC4, GOLIM4, TSC2, GAS7, DYNC1I2, CORO1C, SYNE2, HOXC9, VAMP8, PKN2, YES1, SLC25A5, CNN3, CCAR1, RUNX3, ITGA4, RBM3, MAP2K3, CANX, APRT, ATXN2L, ARHGAP8, AP1M2, SNRPD3,
NUP210, CHPF, AP2B1, UBE2NL, TNFAIP8, MAPK14, DMPK, MYT1, TRAF6, HSPA8, TRAPPC4, H4C6, PPIH, ATP6V0D1, RPL23, EPN1, DHX15, VIPAS39, ESYT1, ARF4, SDF4, KRT2, EXOC7, RPS23, JAK1,
PLS3, WIZ, EIF2S1, ATM, PPP1CC, AHCYL2, EIF3E, PTPN11, PEX5, URGCP, MRPL19, TUBB6, HDAC3, CAPZB, LGMN, HSP90AB1, CCT2, ATP6V1C1, SNX3, PSMD12, HSPA5, ADARB1, MCM4, DOCK1, EXOC6,
SCAP, EIF4A3, PLA2G4B, ACTR2, UBE2M, SEPTIN2, TLN1, SRRM1, SARS1, DDOST, TUBB4B, AP1G1, SNX2, RCC2, CARHSP1, ITGA5, RPL30, KPNB1, EMD, RAB35, EIF4E, SRP9, PSME3, VTA1, NSUN2,
PQBP1, DDX18, NDUFA7, TP73, EIF3K, SWAP70, SNX5, WRNIP1, MAP1S, VIRMA, PSMD2, NIBAN2, PHGDH, EIF2B3, UBA5, DBN1, RPS13, HSD17B10, CISD2, CCT4, NDUFS3, PPA1, STAT1, RNF138, ERLIN2,
YAP1, BAG6, TFRC, RINT1, SULT4A1, NUP155, EXOC4, NUDT21, H3-4, CCT6A, CIRBP, WDR36, EXOC5, PSME3IP1, PARK7, MRPL41, PLEKHA2, GOSR2, TAP1, MBNL1, MATR3, AFDN, FUBP3, PSMA7, RPN1,
PLEKHF2, AXIN1, YWHAZ, PSMC5, RRBP1, KIF1A, IPCEF1, TBC1D4, HNRNPM, RSL1D1, PAICS, PRPF8, PCMT1, SPTBN1, HMGB2, ASAH1, ITSN2, CDK4, PITPNB, RAB5B, DIAPH1, XPO5, ANXA1, RALA, USH1C,
BUB3, IGF2BP1, CDK1, VIM, EIF4G2, ZMIZ2, IPO7, RHEB, SLC25A33, PKMYT1, RPS21, MRPL15, RABL6, KIF20B, ATP5F1A, EIF2D, PRPF31, QKI, STAG1, BCCIP, GAPDH, HBZ, VPS18, RANGAP1

Gene set: PIN1
peptidylprolyl cis/trans isomerase, NIMA-interacting 1. Peptidyl-prolyl cis/trans isomerases (PPIases) catalyze the cis/trans isomerization of peptidyl-prolyl peptide bonds. This gene encodes one of the PPIases, which specifically binds to phosphorylated ser/thr-pro motifs to catalytically regulate the post-phosphorylation conformation of its substrates. The conformational regulation catalyzed by this PPIase has a profound impact on key proteins involved in the regulation of cell growth, genotoxic and other stress responses, the immune response, induction and maintenance of pluripotency, germ cell development, neuronal differentiation, and survival. This enzyme also plays a key role in the pathogenesis of Alzheimer's disease and many cancers. Multiple alternatively spliced transcript variants have been found for this gene.[provided by RefSeq, Jun 2011] (NCBI Entrez Gene Database, 5300)
Link: http://www.ncbi.nlm.nih.gov/gene/5300
